Organism: Rattus norvegicus
Source: Gene Ontology annotations
Aspect: biological process
Evidence codes: ISO sequence orthology; ISS sequence or structural similarity

Genes annotated directly (2):
- Lhx5 (LIM homeobox 5): acts upstream of or within, ISO
- Lhx1 (LIM homeobox 1): acts upstream of or within, ISO | involved in, ISS

GO term: cerebellar Purkinje cell-granule cell precursor cell signaling
Any process that mediates the transfer of information from Purkinje cells to granule cell precursors.
Identifier: GO:0021937
Parent terms: is a cell-cell signaling
